PD189096
Homo sapiens, Probes & Drugs

Targets (4):
- AMPC: biochemical pActivity 4.7
- FTL (ferritin light chain): biochemical pActivity 4.85
- LMNA (lamin A/C): biochemical pActivity 4.85
- SCN9A (sodium voltage-gated channel alpha subunit 9): biochemical pActivity 5.33; cellular pActivity 5.33
